Organism: Rattus norvegicus
Source: Gene Ontology annotations
Aspect: biological process
Evidence codes: IDA direct assay; IEA electronic annotation; IMP mutant phenotype; ISO sequence orthology; ISS sequence or structural similarity

Genes annotated directly (8):
- Avpr1b (arginine vasopressin receptor 1B): involved in, ISO
- Hrh3 (histamine receptor H3): involved in, IDA PMID:11130725
- Mif (macrophage migration inhibitory factor): involved in, ISO
- Ntsr1 (neurotensin receptor 1): involved in, IMP PMID:11852105
- Pla2g10 (phospholipase A2, group X): involved in, ISO
- Pla2g6 (phospholipase A2 group VI): involved in, IMP PMID:15576376; IMP PMID:20732873
- Pla2r1 (phospholipase A2 receptor 1): involved in, ISS; IEA; ISO
- Sstr4 (somatostatin receptor 4): involved in, IDA PMID:8175684

GO term: positive regulation of arachidonate secretion
Any process that increases the rate, frequency, or extent of arachidonic acid secretion, the controlled release of arachidonic acid from a cell or a tissue.
Identifier: GO:0090238
Synonyms: positive regulation of arachidonic acid secretion
Parent terms: is a positive regulation of icosanoid secretion; is a regulation of arachidonate secretion
Regulates: positively regulates arachidonate secretion
